microRNA set: MKX
Species: Homo sapiens
Database: miEAA, NPInter mature

microRNAs (10):
hsa-miR-145-3p hsa-miR-188-3p hsa-miR-1912-3p hsa-miR-3121-3p hsa-miR-3130-3p hsa-miR-3137 hsa-miR-548c-3p hsa-miR-605-5p hsa-miR-888-3p hsa-miR-942-5p
